microRNA set: regulation of epidermal cell differentiation (GO:0045604)
Species: Homo sapiens
Database: miEAA, GO Annotations indirect mature

microRNAs (145):
hsa-let-7a-2-3p, hsa-let-7g-3p, hsa-miR-100-5p, hsa-miR-122-5p, hsa-miR-1233-5p, hsa-miR-1260a, hsa-miR-1260b, hsa-miR-1277-5p, hsa-miR-143-5p, hsa-miR-146a-3p, hsa-miR-186-3p, hsa-miR-188-3p, hsa-miR-190a-3p, hsa-miR-1914-3p, hsa-miR-19a-5p, hsa-miR-19b-1-5p, hsa-miR-19b-2-5p, hsa-miR-204-5p, hsa-miR-211-5p, hsa-miR-218-5p, hsa-miR-2681-5p, hsa-miR-26b-5p, hsa-miR-28-5p, hsa-miR-301a-5p, hsa-miR-301b-5p,
hsa-miR-30c-1-3p, hsa-miR-30c-2-3p, hsa-miR-31-3p, hsa-miR-3135b, hsa-miR-3139, hsa-miR-3156-3p, hsa-miR-3163, hsa-miR-3177-5p, hsa-miR-3179, hsa-miR-3202, hsa-miR-324-5p, hsa-miR-335-5p, hsa-miR-363-5p, hsa-miR-3652, hsa-miR-3661, hsa-miR-3680-3p, hsa-miR-3921, hsa-miR-3977, hsa-miR-410-3p, hsa-miR-4257, hsa-miR-4271, hsa-miR-4301, hsa-miR-4328, hsa-miR-4423-5p, hsa-miR-4430,
hsa-miR-4434, hsa-miR-4446-3p, hsa-miR-4466, hsa-miR-450b-5p, hsa-miR-4516, hsa-miR-4539, hsa-miR-4651, hsa-miR-4653-5p, hsa-miR-4656, hsa-miR-4659a-3p, hsa-miR-4659b-3p, hsa-miR-4685-5p, hsa-miR-4725-3p, hsa-miR-4733-5p, hsa-miR-4747-5p, hsa-miR-4755-5p, hsa-miR-4781-3p, hsa-miR-4789-3p, hsa-miR-4795-5p, hsa-miR-4797-5p, hsa-miR-5006-3p, hsa-miR-501-5p, hsa-miR-5011-5p, hsa-miR-504-3p, hsa-miR-507,
hsa-miR-511-3p, hsa-miR-5194, hsa-miR-5196-5p, hsa-miR-521, hsa-miR-548a-5p, hsa-miR-548ab, hsa-miR-548ad-5p, hsa-miR-548ae-5p, hsa-miR-548ak, hsa-miR-548am-5p, hsa-miR-548ap-5p, hsa-miR-548aq-5p, hsa-miR-548ar-5p, hsa-miR-548as-5p, hsa-miR-548au-5p, hsa-miR-548ay-5p, hsa-miR-548b-5p, hsa-miR-548bb-5p, hsa-miR-548c-5p, hsa-miR-548d-5p, hsa-miR-548h-5p, hsa-miR-548i, hsa-miR-548j-5p, hsa-miR-548o-5p, hsa-miR-548w,
hsa-miR-548y, hsa-miR-557, hsa-miR-5584-3p, hsa-miR-559, hsa-miR-5698, hsa-miR-5703, hsa-miR-574-5p, hsa-miR-593-3p, hsa-miR-6077, hsa-miR-608, hsa-miR-6083, hsa-miR-6132, hsa-miR-617, hsa-miR-623, hsa-miR-631, hsa-miR-6499-3p, hsa-miR-6501-5p, hsa-miR-6505-3p, hsa-miR-6731-5p, hsa-miR-6738-5p, hsa-miR-6745, hsa-miR-675-5p, hsa-miR-6770-5p, hsa-miR-6778-5p, hsa-miR-6780b-5p,
hsa-miR-6782-5p, hsa-miR-6783-5p, hsa-miR-6788-5p, hsa-miR-6826-5p, hsa-miR-6832-3p, hsa-miR-6836-5p, hsa-miR-6837-5p, hsa-miR-6867-5p, hsa-miR-6875-3p, hsa-miR-6878-5p, hsa-miR-6880-5p, hsa-miR-6885-3p, hsa-miR-6886-5p, hsa-miR-708-5p, hsa-miR-7113-5p, hsa-miR-744-3p, hsa-miR-8085, hsa-miR-8485, hsa-miR-92a-3p, hsa-miR-93-3p
